Organism: Homo sapiens
Source: Alliance of Genome Resources disease annotations
Evidence codes: IAGP association of genotype and phenotype

Associated genes (1):
- DNAL1 (dynein axonemal light chain 1): implicated, IAGP

Disease: primary ciliary dyskinesia 16
A primary ciliary dyskinesia that is characterized by autosomal recessive inheritance with absence of ciliary outer dynein arms, early infantile onset of respiratory distress, and variable occurrence of situs inversus and has material basis in homozygous mutation in the DNAL1 gene on chromosome 14q24.3.
Identifier: DOID:0110613
Synonyms: CILD16; primary ciliary dyskinesia 16 with or without situs inversus
Parent terms: is a primary ciliary dyskinesia
